Organism: Homo sapiens
Source: Harmonizome dataset GeneRIF Biological Term Annotations
Set type: biological term
Association: gene-biological term associations from literature-supported statements describing functions of genes
Measurement: association by literature curation

Genes (24):
APEX1, ATR, CETN2, DDB2, ERCC1, ERCC2, ERCC3, ERCC4, ERCC5, GTF2H5, MMP13, MMS19, POLH, RAD23A, RAD23B, REV3L, SMO, TDG, TP53, TP73, XPA, XPC, XRCC1, XRCC3

Gene list: pigmentosum
